microRNA set: negative regulation of double-strand break repair via single-strand annealing (GO:1901291)
Species: Homo sapiens
Database: miEAA, GO Annotations indirect mature

microRNAs (11):
hsa-miR-1178-5p, hsa-miR-1260b, hsa-miR-149-3p, hsa-miR-4728-5p, hsa-miR-5092, hsa-miR-615-3p, hsa-miR-6783-5p, hsa-miR-6785-5p, hsa-miR-6824-5p, hsa-miR-6825-5p, hsa-miR-6883-5p
